GO term: humanin receptor complex
Species: Bos taurus
Database: Gene Ontology annotations
Description: A protein complex that acts as a receptor for the neuroprotective peptide humanin (HN). In humans the receptor complex is a trimer composed of CNTFR, IL6ST and IL27RA. HN binding to IL27RA and CNTFR induces oligomerization of the three subunits.
Identifier: GO:7770013
Synonyms: HN receptor complex
Parent terms: is a plasma membrane signaling receptor complex
Aspect: cellular component
Evidence codes: IEA electronic annotation

Genes annotated directly (2):
- IL27RA (interleukin 27 receptor subunit alpha): part of, IEA
- IL6ST (interleukin 6 cytokine family signal transducer): part of, IEA
